Set: Silicosis
Species: Homo sapiens
Database: Harmonizome dataset DISEASES Text-mining Gene-Disease Association Evidence Scores 2025
Description: A pneumoconiosis that is an inflammation and scarring of the uper lobes of the lungs causing nodular lesions resulting from inhalation of silica, quartz or slate particles. (Human Disease Ontology, DOID_10325)
Set type: disease
Association: gene-disease associations from automated text-mining of biomedical literature
Measurement: association by text-mining

Genes (336):
TGFB1, IL1B, ZC3H4, TNF, CASP1, NLRP3, IL6, IL18, IFNG, IL1A, FN1, IL10, CD4, SMAD3, SCGB1A1, IL4, SMAD2, CCL2, IL13, CTSB, MARCO, AIM2, IL17A, ZC3H12A, TLR4,
CXCL8, NLRC4, PYCARD, FAM13A, MYD88, SMAD7, AKT1, HECTD1, SFTPC, HMOX1, ZNF740, CD8A, CDH1, MMP9, NLRP1, CCN2, ACE, CASP3, GSDMD, IL1R1, PPP1R13B, IL5, STAT3, TIMP1, PIK3CG,
CTSS, PIK3CD, COL1A1, PIK3CB, TNFRSF6B, ALB, FASLG, CGAS, BCL2, CCL3, MUC5B, BECN1, PIK3CA, SFTPD, CTNNB1, GAPDH, CSF2, SEC14L3, MMP12, AGT, HMGB1, SPP1, IL33, NPNT, MTOR,
MMP2, TLR2, ACTB, CRP, MRC1, CD68, IL2, CXCL10, GPX3, PANX1, TXNIP, CXCL1, CASP5, FOXP3, NFKB1, COL3A1, MPO, PRTN3, GPX2, GPX6, GPX8, GPX5, JUN, GPX7, TP53,
CASP8, NOX4, SCARB1, NEK7, SNAI1, ELANE, NFE2L2, NLRP6, ARG1, FGF2, IL1RN, PTGS2, ITGAM, CYBB, HIF1A, IFNB1, FAS, MAPK3, MUC1, PTPRC, NLRP12, PXDNL, NFKBIA, PXDN, MSR1,
BAX, IRF3, TLR9, MAP1LC3B, STAT1, SCARB2, CCR2, CCL5, ATAT1, SERPINA1, CD36, CYCS, BMP7, R3HDM4, ACE2, ATG5, P2RX7, TGFBR1, TRAF6, SQSTM1, CCL18, NLRP7, HGF, TADA2A, ANKRD42,
PPARG, TNFRSF1A, SMPD1, IL9, CAV1, ICAM1, CD163, PINK1, TXN, PIK3C3, MAP1A, CCL4, NOD2, TLR3, FGF7, CCL11, NAIP, CXCL2, ABCA3, MEFV, IFI16, CARD18, ELN, SMURF2, SMIM19,
CENPB, OCSTAMP, MMP1, COL1A2, CFAP73, LGALS3, HLA-DRB1, RIOX2, CD86, IL22, CASP9, RHOA, ZEB1, TUB, KEAP1, NLRP4, ZNF416, PYURF, TGFBR2, TOLLIP, GSDMA, CYBA, CFTR, SYK, MLKL,
GSK3B, TBK1, SERPINE1, FOXK2, ITGAX, AGER, SMAD4, EGFR, JAK2, HLA-DQB1, ROCK1, MAPK8, ANXA1, CHIT1, SFTPA2, THY1, SLC11A1, STING1, CFAP157, IL17F, CCND1, FGF10, AGTR2, ARG2, NCF1,
PTEN, FGF13, ANXA5, SIRT1, BBC3, CSF1, ESX1, TNFAIP6, GATA3, CD44, EGF, CCK, GPT, CDH2, GREM1, CXCL12, CD80, CD63, BCL2L1, SRC, RETNLB, SFTPB, EGR1, TLR7, ADGRG3,
IKBKB, CTSG, NOX1, VCAM1, IFNA1, RIPK3, SRF, IRAK1, IL17RA, GSDME, GAS6, NOS2, CP, AHR, FCGR3B, N4BP2, ENO2, ACRV1, MAP1S, TBX21, MMP13, IL4R, STAT6, IGF1, C3,
TFEB, SOX3, FCGR3A, FGF18, REL, CYP1A1, RNPEPL1, TNFSF11, CIITA, CSF3, FGF9, FGF17, CD69, LTA, CCL7, FGF22, CD274, FGF6, FGF16, NLRC5, FGF20, MYC, FGF5, CAMP, CARD8,
ELMOD2, HSP90AB1, FGF3, ARRDC1, SLC34A2, TSG101, LAMP1, PDGFRB, CD40, CD34, NCF4, NLRP10, FGF4, FGF8, TERT, IL7, HSP90AA1, SELL, MAP1B, EDN1, REN, SOD2, PRDX1, TMEM11, WNT5A,
OR4D9, ZNF609, SOCS3, FCGR2B, TGFA, TICAM1, DDX41, SIGMAR1, SREK1, KCNK6, TSLP
